GTSF1 (Homo sapiens): relations recorded in curated interaction databases

GTSF1 interacts with C10orf88 (BioGRID) [PMID 33961781]; HRAS (BioGRID) [PMID 30442766]; HSPB1 (IntAct/BioGRID) [PMID 25277244]; KRAS (BioGRID) [PMID 30442766]; LRRK2 (IntAct/BioGRID) [PMID 29513927]; MAPK14 (IntAct/BioGRID) [PMID 28514442, 33961781]; MFHAS1 (IntAct/BioGRID) [PMID 29513927]; NRAS (BioGRID) [PMID 30442766]; RGP1 (IntAct/BioGRID) [PMID 28514442, 33961781]; UBR3 (BioGRID) [PMID 33961781].